microRNA set: fatty acid biosynthetic process (GO:0006633)
Species: Homo sapiens
Database: miEAA, GO Annotations indirect mature

microRNAs (353):
hsa-miR-548bb-5p, hsa-miR-4722-5p, hsa-miR-769-3p, hsa-miR-574-5p, hsa-miR-541-3p, hsa-miR-22-3p, hsa-miR-518d-5p, hsa-miR-15b-5p, hsa-miR-1207-5p, hsa-miR-3074-5p, hsa-miR-5006-3p, hsa-miR-16-5p, hsa-miR-371a-5p, hsa-miR-1296-3p, hsa-miR-6729-3p, hsa-miR-4646-3p, hsa-miR-1910-3p, hsa-miR-331-3p, hsa-miR-942-5p, hsa-miR-6072, hsa-miR-10b-5p, hsa-miR-1915-3p, hsa-miR-93-5p, hsa-miR-6852-3p, hsa-miR-27b-3p,
hsa-miR-3191-5p, hsa-miR-3613-3p, hsa-miR-6758-3p, hsa-miR-6812-3p, hsa-miR-4320, hsa-miR-523-5p, hsa-miR-5000-5p, hsa-miR-6857-3p, hsa-miR-593-3p, hsa-miR-3612, hsa-miR-18a-3p, hsa-miR-519a-5p, hsa-miR-5002-5p, hsa-miR-6859-5p, hsa-miR-4436b-3p, hsa-miR-4709-3p, hsa-miR-623, hsa-let-7c-5p, hsa-miR-4699-5p, hsa-miR-15b-3p, hsa-miR-219b-3p, hsa-miR-320a-3p, hsa-miR-548as-5p, hsa-miR-891a-3p, hsa-miR-8054,
hsa-miR-1269b, hsa-miR-548b-5p, hsa-miR-6891-3p, hsa-miR-125b-5p, hsa-miR-320c, hsa-miR-6771-3p, hsa-miR-6817-3p, hsa-miR-5690, hsa-miR-7702, hsa-miR-6823-5p, hsa-miR-1827, hsa-miR-6803-5p, hsa-miR-6849-3p, hsa-miR-211-5p, hsa-miR-4684-5p, hsa-miR-378c, hsa-miR-7152-5p, hsa-let-7g-3p, hsa-miR-6511a-5p, hsa-miR-7703, hsa-miR-378a-3p, hsa-miR-7845-5p, hsa-miR-548l, hsa-miR-520c-5p, hsa-miR-3125,
hsa-miR-6864-3p, hsa-miR-4254, hsa-miR-548ay-5p, hsa-miR-3130-3p, hsa-miR-28-3p, hsa-miR-6721-5p, hsa-miR-3120-5p, hsa-miR-4685-3p, hsa-miR-548o-5p, hsa-miR-510-5p, hsa-miR-92b-3p, hsa-miR-6766-3p, hsa-miR-4472, hsa-miR-548ar-5p, hsa-miR-182-3p, hsa-miR-873-3p, hsa-miR-7160-5p, hsa-miR-6838-5p, hsa-miR-526b-5p, hsa-miR-7151-3p, hsa-miR-6888-3p, hsa-miR-3190-5p, hsa-miR-4704-3p, hsa-miR-548ab, hsa-miR-219a-5p,
hsa-miR-5692b, hsa-miR-3664-3p, hsa-miR-6844, hsa-miR-320b, hsa-miR-4636, hsa-miR-7110-3p, hsa-miR-874-5p, hsa-miR-1268a, hsa-miR-373-5p, hsa-miR-6893-5p, hsa-miR-1255b-2-3p, hsa-miR-654-5p, hsa-miR-195-5p, hsa-miR-4522, hsa-miR-148b-3p, hsa-miR-130b-5p, hsa-miR-877-3p, hsa-miR-1247-3p, hsa-miR-92a-3p, hsa-miR-3615, hsa-miR-6738-3p, hsa-miR-423-3p, hsa-miR-5707, hsa-miR-2110, hsa-miR-30c-5p,
hsa-miR-326, hsa-miR-3916, hsa-miR-548k, hsa-miR-518f-5p, hsa-miR-215-5p, hsa-miR-7977, hsa-miR-4755-5p, hsa-miR-93-3p, hsa-miR-548aq-5p, hsa-let-7a-2-3p, hsa-miR-335-5p, hsa-miR-650, hsa-miR-497-5p, hsa-miR-512-5p, hsa-miR-548c-3p, hsa-miR-4763-3p, hsa-miR-6818-3p, hsa-miR-596, hsa-miR-6811-3p, hsa-miR-6508-5p, hsa-miR-6749-3p, hsa-miR-4261, hsa-miR-378h, hsa-miR-324-3p, hsa-miR-4252,
hsa-let-7d-5p, hsa-miR-1-3p, hsa-miR-625-3p, hsa-miR-4793-5p, hsa-miR-10a-3p, hsa-miR-519b-5p, hsa-miR-4515, hsa-miR-5680, hsa-miR-548h-5p, hsa-miR-5010-3p, hsa-miR-548w, hsa-miR-8067, hsa-miR-24-3p, hsa-miR-6510-3p, hsa-miR-378d, hsa-miR-548i, hsa-miR-374b-5p, hsa-miR-6732-3p, hsa-miR-422a, hsa-miR-4421, hsa-miR-92a-2-5p, hsa-miR-4777-5p, hsa-miR-214-5p, hsa-miR-2355-3p, hsa-miR-5571-5p,
hsa-miR-4768-3p, hsa-miR-1272, hsa-miR-8055, hsa-miR-4797-5p, hsa-miR-378i, hsa-miR-491-3p, hsa-miR-4251, hsa-miR-214-3p, hsa-miR-6873-3p, hsa-miR-4782-3p, hsa-miR-6835-5p, hsa-miR-6867-5p, hsa-miR-548ap-5p, hsa-miR-372-5p, hsa-miR-455-3p, hsa-miR-5088-3p, hsa-miR-6740-3p, hsa-miR-4793-3p, hsa-miR-548c-5p, hsa-miR-4635, hsa-miR-3919, hsa-miR-4695-5p, hsa-miR-3929, hsa-miR-30b-5p, hsa-miR-4433a-3p,
hsa-miR-6842-5p, hsa-miR-192-5p, hsa-miR-5699-3p, hsa-miR-548ak, hsa-miR-1282, hsa-miR-3177-5p, hsa-miR-21-5p, hsa-miR-378f, hsa-miR-98-5p, hsa-miR-204-5p, hsa-miR-361-5p, hsa-miR-6783-3p, hsa-miR-425-5p, hsa-miR-665, hsa-miR-124-3p, hsa-miR-642a-5p, hsa-miR-484, hsa-miR-7843-5p, hsa-miR-1269a, hsa-miR-873-5p, hsa-miR-548j-5p, hsa-miR-616-5p, hsa-miR-580-3p, hsa-miR-4740-5p, hsa-miR-6769b-5p,
hsa-miR-6870-3p, hsa-miR-548ae-5p, hsa-miR-5692a, hsa-miR-4478, hsa-miR-6764-5p, hsa-miR-3184-3p, hsa-miR-559, hsa-miR-1264, hsa-miR-378e, hsa-miR-6807-5p, hsa-miR-676-3p, hsa-miR-15a-5p, hsa-miR-544a, hsa-miR-26a-5p, hsa-miR-6752-5p, hsa-miR-197-3p, hsa-miR-494-3p, hsa-miR-122-3p, hsa-miR-766-3p, hsa-miR-6861-5p, hsa-miR-17-5p, hsa-miR-3909, hsa-miR-6776-5p, hsa-miR-1248, hsa-miR-501-5p,
hsa-miR-548y, hsa-miR-6808-5p, hsa-miR-485-5p, hsa-miR-597-5p, hsa-miR-155-5p, hsa-miR-486-3p, hsa-miR-4632-5p, hsa-miR-4287, hsa-miR-3690, hsa-miR-127-3p, hsa-miR-216a-5p, hsa-miR-6514-3p, hsa-miR-193b-3p, hsa-miR-6735-5p, hsa-miR-194-3p, hsa-miR-4649-3p, hsa-miR-522-5p, hsa-miR-30a-3p, hsa-miR-4774-3p, hsa-miR-222-3p, hsa-miR-6879-5p, hsa-miR-4435, hsa-miR-4433b-5p, hsa-miR-1229-3p, hsa-miR-5692c,
hsa-miR-4455, hsa-miR-592, hsa-miR-424-5p, hsa-miR-219a-2-3p, hsa-miR-7113-5p, hsa-miR-211-3p, hsa-miR-940, hsa-miR-125a-3p, hsa-miR-338-3p, hsa-miR-548av-5p, hsa-miR-519c-5p, hsa-miR-6516-5p, hsa-miR-4742-3p, hsa-miR-29a-3p, hsa-miR-6734-3p, hsa-miR-3123, hsa-miR-1303, hsa-miR-6780b-3p, hsa-miR-548ad-5p, hsa-miR-1910-5p, hsa-miR-548am-5p, hsa-miR-218-5p, hsa-miR-6884-5p, hsa-miR-216b-5p, hsa-miR-548a-5p,
hsa-miR-374a-5p, hsa-miR-1288-3p, hsa-miR-6720-5p, hsa-miR-302f, hsa-miR-5589-3p, hsa-miR-3922-3p, hsa-miR-6847-5p, hsa-miR-4314, hsa-miR-6797-3p, hsa-miR-3672, hsa-miR-19b-3p, hsa-miR-744-5p, hsa-miR-3664-5p, hsa-miR-4668-3p, hsa-miR-4282, hsa-miR-3176, hsa-miR-4447, hsa-miR-6499-3p, hsa-miR-518e-5p, hsa-miR-615-3p, hsa-miR-6769a-5p, hsa-miR-218-2-3p, hsa-miR-186-5p, hsa-miR-138-5p, hsa-miR-142-3p,
hsa-miR-6076, hsa-miR-10a-5p, hsa-miR-6895-3p, hsa-miR-4780, hsa-miR-6751-5p, hsa-miR-3182, hsa-miR-520g-5p, hsa-miR-6758-5p, hsa-miR-4496, hsa-miR-361-3p, hsa-miR-767-5p, hsa-miR-526a-5p, hsa-miR-6856-5p, hsa-miR-1250-3p, hsa-miR-369-3p, hsa-miR-378b, hsa-miR-548d-5p, hsa-miR-339-5p, hsa-miR-532-5p, hsa-miR-371b-5p, hsa-miR-5196-3p, hsa-let-7b-5p, hsa-miR-149-5p, hsa-miR-508-5p, hsa-miR-1343-3p,
hsa-miR-6512-3p, hsa-miR-7110-5p, hsa-miR-548au-5p
